megalencephalic leukoencephalopathy with subcortical cysts 2A
Xenopus tropicalis, Alliance of Genome Resources disease annotations

A megalencephalic leukoencephalopathy with subcortical cysts characterized by infantile-onset macrocephaly and later onset of motor deterioration, with ataxia and spasticity, seizures, cognitive decline of variable severity, white matter abnormalities, including swelling of the cerebral white matter and subcortical cysts that has material basis in homozygous or compound heterozygous mutation in the HEPACAM gene on chromosome 11q24.

Identifier: DOID:0080318
Synonyms: MLC2A
Parent terms: is a autosomal recessive disease; is a megalencephalic leukoencephalopathy with subcortical cysts
Evidence codes: IEA electronic annotation

Associated genes (1):
- hepacam (hepatic and glial cell adhesion molecule): implicated via orthology, IEA based on HEPACAM (Hsa)
